Organism: Arabidopsis thaliana
Source: Gene Ontology annotations
Aspect: molecular function
Evidence codes: IEA electronic annotation

Genes annotated directly: enables, IEA (7):
- AT3G06450 (HCO3- transporter family)
- AT3G62270 (HCO3- transporter family)
- AT4G32510 (HCO3- transporter family)
- AT5G25430 (HCO3- transporter family)
- BOR1 (HCO3- transporter family)
- BOR4 (HCO3- transporter family)
- BOR5 (HCO3- transporter family)

Further genes annotated to more specific terms (5):
- CUE1 (Glucose-6-phosphate/phosphate translocator-like protein)
- G3Pp3 (Major facilitator superfamily protein)
- G3Pp4 (Major facilitator superfamily protein)
- G3Pp5 (Major facilitator superfamily protein)
- PPT2 (phosphoenolpyruvate (pep)/phosphate translocator 2)

GO term: solute:inorganic anion antiporter activity
Enables the transfer of a solute or solutes from one side of a membrane to the other according to the reaction: inorganic anion(out) + solute(in) = inorganic anion (in) + solute(out).
Identifier: GO:0005452
Synonyms: inorganic anion exchanger activity
Parent terms: is a antiporter activity
Child terms with annotated genes: organophosphate:phosphate antiporter activity (5)
